Organism: Mus musculus
Source: miEAA, TransmiR Transcription factors precursor

microRNAs (37):
- mmu-mir-101c
- mmu-mir-1192
- mmu-mir-12181
- mmu-mir-12201
- mmu-mir-15a
- mmu-mir-16-1
- mmu-mir-182
- mmu-mir-183
- mmu-mir-1931
- mmu-mir-1943
- mmu-mir-1958
- mmu-mir-1970c
- mmu-mir-200a
- mmu-mir-200b
- mmu-mir-2861
- mmu-mir-338
- mmu-mir-3960
- mmu-mir-429
- mmu-mir-6371
- mmu-mir-6418
- mmu-mir-681
- mmu-mir-6919
- mmu-mir-6935
- mmu-mir-6982
- mmu-mir-7000
- mmu-mir-7001
- mmu-mir-7004
- mmu-mir-7030
- mmu-mir-7032
- mmu-mir-7045
- mmu-mir-7052
- mmu-mir-7077
- mmu-mir-7078
- mmu-mir-7081
- mmu-mir-7220
- mmu-mir-96
- mmu-mir-9768

microRNA set: Ebf4
